microRNA set: positive regulation of amyloid fibril formation (GO:1905908)
Species: Homo sapiens
Database: miEAA, GO Annotations indirect mature

microRNAs (167):
hsa-let-7a-2-3p, hsa-let-7a-5p, hsa-let-7d-5p, hsa-let-7g-3p, hsa-miR-101-3p, hsa-miR-106a-5p, hsa-miR-106b-5p, hsa-miR-1228-5p, hsa-miR-1229-5p, hsa-miR-1237-5p, hsa-miR-1238-3p, hsa-miR-125b-5p, hsa-miR-1260b, hsa-miR-1275, hsa-miR-1276, hsa-miR-1286, hsa-miR-130a-3p, hsa-miR-132-3p, hsa-miR-144-3p, hsa-miR-155-5p, hsa-miR-15a-3p, hsa-miR-15a-5p, hsa-miR-15b-5p, hsa-miR-16-5p, hsa-miR-17-5p,
hsa-miR-183-5p, hsa-miR-18a-3p, hsa-miR-1908-5p, hsa-miR-190a-3p, hsa-miR-195-5p, hsa-miR-196a-5p, hsa-miR-197-5p, hsa-miR-199a-3p, hsa-miR-199a-5p, hsa-miR-19a-3p, hsa-miR-19b-3p, hsa-miR-20a-5p, hsa-miR-21-5p, hsa-miR-212-3p, hsa-miR-222-3p, hsa-miR-224-3p, hsa-miR-2467-3p, hsa-miR-25-5p, hsa-miR-2861, hsa-miR-297, hsa-miR-298, hsa-miR-302b-5p, hsa-miR-302d-5p, hsa-miR-3116, hsa-miR-3120-3p,
hsa-miR-3132, hsa-miR-3152-3p, hsa-miR-3175, hsa-miR-3191-5p, hsa-miR-326, hsa-miR-328-3p, hsa-miR-330-5p, hsa-miR-3606-5p, hsa-miR-3612, hsa-miR-3620-3p, hsa-miR-3646, hsa-miR-3659, hsa-miR-3662, hsa-miR-3672, hsa-miR-3678-3p, hsa-miR-3688-3p, hsa-miR-374a-5p, hsa-miR-374c-5p, hsa-miR-3908, hsa-miR-3924, hsa-miR-423-3p, hsa-miR-424-3p, hsa-miR-424-5p, hsa-miR-425-5p, hsa-miR-4254,
hsa-miR-4259, hsa-miR-4311, hsa-miR-4443, hsa-miR-4484, hsa-miR-4486, hsa-miR-4488, hsa-miR-4495, hsa-miR-4505, hsa-miR-455-3p, hsa-miR-4643, hsa-miR-466, hsa-miR-4661-3p, hsa-miR-4665-5p, hsa-miR-4697-5p, hsa-miR-4698, hsa-miR-4706, hsa-miR-4709-3p, hsa-miR-4722-5p, hsa-miR-4731-5p, hsa-miR-4749-5p, hsa-miR-4753-5p, hsa-miR-4781-5p, hsa-miR-4786-5p, hsa-miR-4789-3p, hsa-miR-484,
hsa-miR-485-5p, hsa-miR-490-5p, hsa-miR-497-5p, hsa-miR-5000-5p, hsa-miR-500a-5p, hsa-miR-5011-5p, hsa-miR-5093, hsa-miR-518c-5p, hsa-miR-520a-5p, hsa-miR-520c-3p, hsa-miR-522-3p, hsa-miR-525-5p, hsa-miR-532-3p, hsa-miR-545-5p, hsa-miR-548a-3p, hsa-miR-548ad-3p, hsa-miR-548ar-3p, hsa-miR-548az-3p, hsa-miR-548e-3p, hsa-miR-548f-3p, hsa-miR-551b-5p, hsa-miR-5582-3p, hsa-miR-5584-5p, hsa-miR-5586-3p, hsa-miR-562,
hsa-miR-567, hsa-miR-5696, hsa-miR-571, hsa-miR-5787, hsa-miR-579-3p, hsa-miR-583, hsa-miR-6073, hsa-miR-650, hsa-miR-6502-3p, hsa-miR-6504-3p, hsa-miR-655-3p, hsa-miR-664b-3p, hsa-miR-670-3p, hsa-miR-6731-5p, hsa-miR-6751-5p, hsa-miR-6764-3p, hsa-miR-6768-3p, hsa-miR-6777-5p, hsa-miR-6780a-3p, hsa-miR-6803-5p, hsa-miR-6817-3p, hsa-miR-6824-3p, hsa-miR-6838-5p, hsa-miR-6846-5p, hsa-miR-6848-5p,
hsa-miR-6864-3p, hsa-miR-6873-3p, hsa-miR-6881-3p, hsa-miR-6884-5p, hsa-miR-6889-5p, hsa-miR-7109-5p, hsa-miR-7110-3p, hsa-miR-7111-3p, hsa-miR-7855-5p, hsa-miR-8066, hsa-miR-8085, hsa-miR-873-5p, hsa-miR-890, hsa-miR-922, hsa-miR-935, hsa-miR-944, hsa-miR-95-5p
